duodenum caudal part mesenchyme
Mus musculus, Alliance of Genome Resources curated wild-type expression

Identifier: EMAPA:17195
Parent terms: is a duodenum mesenchyme; part of duodenum caudal part
Aspect: anatomical structure

Genes expressed here (1):
- Alk (anaplastic lymphoma kinase): (TS20, RNA in situ) PMID:16458083
